Porphyra purpurea: curated Gene Ontology annotations
Source: UniProt-GOA
Evidence codes: ISS sequence or structural similarity

4 iron, 4 sulfur cluster binding (molecular function, GO:0051539)
- ftrB (Ferredoxin-thioredoxin reductase, catalytic chain): enables, ISS

5'-3' DNA helicase activity (molecular function, GO:0043139)
- dnaB (Probable replicative DNA helicase): enables, ISS

ATP hydrolysis activity (molecular function, GO:0016887)
- dnaB: enables, ISS

electron transfer activity (molecular function, GO:0009055)
- ftrB: enables, ISS

thioredoxin-dependent peroxiredoxin activity (molecular function, GO:0140824)
- ycf42 (Putative peroxiredoxin ycf42): enables, ISS
